normal growth on glutamine nitrogen source
Schizosaccharomyces pombe, PomBase single-locus phenotype annotations

A vegetative cell population growth phenotype in which cells grow normally (i.e. indistinguishably from wild type) in a medium containing glutamine as the nitrogen source.

Identifier: FYPO:0008018
Synonyms: normal cell population growth on glutamine nitrogen source
Parent terms: is a normal vegetative cell population growth

Genes whose perturbation gives this phenotype (3):
- idh2 (isocitrate dehydrogenase (NAD(+)) Idh2): glu2- (unknown, Not assayed or wild type, cell growth assay) PMID:7903653
- idh1 (isocitrate dehydrogenase (NAD(+)) Idh1): glu3- (unknown, Not assayed or wild type, cell growth assay) PMID:7903653
- glt1 (glutamate synthase Glt1): glu4- (unknown, Not assayed or wild type, cell growth assay) PMID:7903653
